Structure: Q lineage cell
Species: Caenorhabditis elegans
Database: WormBase anatomy annotations
Description: A cell that is QL or QR blast cell or is a lineal descendant of QL or QR.
Identifier: WBbt:0008593
Parent terms: is a Cell

Genes expressed here (3):
- egl-44 (TEA domain-containing protein;Transcription enhancer factor-like protein egl-44): WBPaper00044057
- mcm-4 (DNA replication licensing factor mcm-4): WBPaper00037904
- pig-1 (Maternal embryonic leucine zipper kinase): WBPaper00041850
